SREBP-SCAP complex retention in endoplasmic reticulum
Rattus norvegicus, Gene Ontology annotations

Any process in which the SREBP-SCAP complex is maintained in the endoplasmic reticulum and prevented from moving elsewhere. The SREBP-SCAP complex is formed by the association of sterol regulatory element binding protein (SREBP) and SREBP-cleavage-activating protein (SCAP). In the absence of sterols, the SREBP-SCAP complex is packaged into COPII vesicles and travels to the Golgi apparatus to be processed. In the presence of sterols, the complex binds ER-resident proteins such as INSIG, which retain the complex in the ER.

Identifier: GO:0036316
Parent terms: is a maintenance of protein localization in endoplasmic reticulum; is a negative regulation of SREBP signaling pathway; part of cellular response to sterol
Aspect: biological process
Evidence codes: IBA biological aspect of ancestor; IEA electronic annotation; ISO sequence orthology; ISS sequence or structural similarity

Genes annotated directly (3):
- Insig1 (insulin induced gene 1): involved in, IBA; ISO
- Insig2 (insulin induced gene 2): involved in, ISS; IBA; IEA; ISO
- LOC120102490 (insulin-induced gene 1 protein-like): involved in, IBA
